# cellular response to rotenone (GO:1904648)

Organism: Rattus norvegicus
Source: miEAA, GO Annotations indirect mature

microRNAs (6):
rno-miR-140-5p rno-miR-34a-5p rno-miR-138-5p rno-miR-93-5p rno-miR-200a-3p rno-miR-9a-5p
